ENDOU (Homo sapiens): relations recorded in MSigDB transcription factor motif sets

ENDOU has its expression controlled by CUX1; GATA1; HAND1; JUN; MAZ; TAL1; TCF3; ZBTB18; ZEB1.